# PMC7592539-12885 2020 7456 MOESM4 ESM.xlsx-Sup TableS3 LMS Del Genes Conf-17P13 1 TP63

Organism: Homo sapiens
Source: Enrichr library Rummagene transcription factors
Set type: gene sets mined from supplementary tables of open-access papers
Resource: https://rummagene.com/

Genes (258):
SAT2, METTL16, PIK3R6, TEKT3, SMG6, USP43, TM4SF5, TRAPPC1, INPP5K, EIF5AL1, NLGN2, EIF4A1, GGT6, PITPNM3, ELAC2, SHBG, KCTD11, SCO1, ZFP3, ASPA, ZBTB4, BCL6B, RPL26L1, ZNF18, WRAP53,
TXNDC17, OR1E1, XAF1, RNF167, ADORA2B, MNT, RAP1GAP2, PITPNA, SPNS2, TVP23B, RTN4RL1, PSMB6, SLC35G5, MYH4, ASGR1, CTDNEP1, MRM3, CAMTA2, ZMYND15, TAX1BP3, GLOD4, HS3ST3A1, EMC6, PER1, PELP1,
SLC16A11, TMEM95, GPS2, TRPV2, HES7, TRARG1, SLC2A4, DPH1, TLCD2, DNAH9, KIAA0753, OR1E3, PLSCR3, SLC35G6, MYH13, ENO3, TSR1, ODF4, BORCS6, BHLHA9, OR1D2, SENP3, ITGAE, ACAP1, SLC52A1,
CTC1, MIS12, TMEM88, TVP23C, COX10, CYB5D2, SPEM2, TRPV1, MYH3, ELP5, ATP2A3, ALOXE3, SLC35G4, SHPK, ALOX12B, GUCY2D, ASGR2, SOX15, TP53, SGSM2, CNTROB, CTNS, RABEP1, ALOX12, TMEM238L,
MFSD6L, PFN1, PMP22, CD68, RNF222, SERPINF1, VAMP2, ALOX15B, ATP1B2, ANKFY1, FGF11, TVP23C-CDRT4, SHISA6, OR3A1, DOC2B, FBXW10, NTN1, TMEM102, KCNAB3, RANGRF, FBXO39, SLC25A35, SLC16A13, TMEM107, NAA38,
C1QBP, P2RX1, CAMKK1, GLTPD2, SRR, PFAS, UBE2G1, TNFSF13, OR1A1, TMEM220, CHRNB1, CHRNE, PIK3R5, TNFSF12, GEMIN4, ARRB2, MYH10, ARHGAP44, SPNS3, CCDC42, PIMREG, PIRT, CLUH, ZZEF1, OR1D4,
ALOX15, SERPINF2, RPA1, TTC19, TEKT1, UBB, TRIM16, SLC13A5, YBX2, MED11, ZNF286B, NCOR1, SPDYE4, CRK, MYH8, RNASEK, SPEM1, MYO1C, SLC25A11, TMEM256, CENPV, EFNB3, DLG4, YWHAE, NEURL4,
RPL26, KDM6B, CYB5D1, MYH1, RPAIN, SPAG7, SCARF1, DERL2, GABARAP, ACADVL, MYH2, MAP2K4, MINK1, GLP2R, VPS53, VMO1, PHF23, NCBP3, DVL2, HIC1, ARHGEF15, PLD2, SLC35G3, SLC43A2, CDRT4,
CXCL16, NLRP1, SMTNL2, PIGL, GP1BA, MED31, ADPRM, RILP, ZNF286A, WSCD1, MYOCD, HS3ST3B1, ABR, RPH3AL, FBXW10B, SCIMP, MYBBP1A, TNK1, SMYD4, HASPIN, TRIM16L, NDEL1, CLDN7, DHX33, OR3A3,
SPATA22, GAS7, CLEC10A, DHRS7C, PAFAH1B1, TLCD3A, FXR2, INCA1, RCVRN, TNFSF12-TNFSF13, OVCA2, POLR2A, MPDU1, CHD3, NUP88, WDR81, RFLNB, AIPL1, KIF1C, STX8, OR1D5, TIMM22, EIF5A, TRPV3, ZSWIM7,
CFAP52, OR1A2, AURKB, SLC52A2, PRPF8, NXN, DNAH2, P2RX5

Study: PMC7592539
